Disease: traumatic brain injury
Species: Homo sapiens
Database: Rat Genome Database disease ontology annotations
Description: A brain disease that is characterized by brain dysfunction caused by an outside force, usually a violent blow to the head.
Identifier: DOID:0081292
Synonyms: Brain Trauma; brain traumas; TBI (Traumatic Brain Injury); Traumatic Brain Injuries; Traumatic Encephalopathies; traumatic encephalopathy
Parent terms: is a Brain Injuries
Child terms with annotated genes: Brain Contusion (6); Brain Concussion (7)
Evidence codes: EXP inferred from experiment; IDA direct assay; ISO sequence orthology

Genes annotated directly (64):
- CAPN2 (calpain 2): ISO PMID:9469158 | severity, ISO PMID:15307896
- NMNAT1 (nicotinamide nucleotide adenylyltransferase 1): EXP from CTD PMID:27822499
- APP (amyloid beta precursor protein): ISO PMID:24595328 | treatment, IDA PMID:29320530
- MAPT (microtubule associated protein tau): ISO PMID:24595328; ISO PMID:26484783; ISO PMID:26729399; 1 more | disease progression, ISO PMID:31853971 | treatment, ISO PMID:25771151
- ADAM10 (ADAM metallopeptidase domain 10): ISO PMID:22489706
- NOX1 (NADPH oxidase 1): ISO PMID:27614125
- MIR155 (microRNA 155): ISO PMID:28804446
- IL1B (interleukin 1 beta): EXP from CTD PMID:28642177
- METTL14 (methyltransferase 14, N6-adenosine-methyltransferase non-catalytic subunit): ISO PMID:31992337
- CXCL10 (C-X-C motif chemokine ligand 10): treatment, ISO PMID:26435412
- WNT3A (Wnt family member 3A): treatment, ISO PMID:26296359
- CTNNB1 (catenin beta 1): treatment, ISO PMID:26296359
- CCNG1 (cyclin G1): treatment, ISO PMID:18612315; ISO PMID:24398934
- GNAL (G protein subunit alpha L): ISO PMID:29215295
- CXCL12 (C-X-C motif chemokine ligand 12): ISO PMID:27614125
- LCN2 (lipocalin 2): ISO PMID:31539545
- CAPN1 (calpain 1): ISO PMID:9469158 | severity, ISO PMID:15307896
- PDYN (prodynorphin): ISO PMID:12626770
- NTRK2 (neurotrophic receptor tyrosine kinase 2): ISO PMID:10925157
- CYP2D6 (cytochrome P450 family 2 subfamily D member 6 (gene/pseudogene)): treatment, ISO PMID:26068867
- TGFB1 (transforming growth factor beta 1): treatment, ISO PMID:28433746
- CASP3 (caspase 3): ISO PMID:27614125 | severity, ISO PMID:15307896
- TPH2 (tryptophan hydroxylase 2): ISO PMID:25525686
- FTO (FTO alpha-ketoglutarate dependent dioxygenase): ISO PMID:31992337
- HSP90AA1 (heat shock protein 90 alpha family class A member 1): treatment, ISO PMID:39855313
- PARP1 (poly(ADP-ribose) polymerase 1): EXP from CTD PMID:15829224
- LAMA1 (laminin subunit alpha 1): EXP from CTD PMID:25668593
- LAMP2 (lysosome associated membrane protein 2): ISO PMID:28365875
- NCSTN (nicastrin): ISO PMID:18240300
- ICAM1 (intercellular adhesion molecule 1): EXP from CTD PMID:28642177
- BAD (BCL2 associated agonist of cell death): treatment, ISO PMID:24582457
- NGF (nerve growth factor): treatment, ISO PMID:26285082
- RELA (RELA proto-oncogene, NF-kB subunit): EXP from CTD PMID:25668593
- PHACTR1 (phosphatase and actin regulator 1): treatment, ISO PMID:36571365
- NOS2 (nitric oxide synthase 2): EXP from CTD PMID:28642177
- AHR (aryl hydrocarbon receptor): ISO PMID:27506546
- PPP3R1 (protein phosphatase 3 regulatory subunit B, alpha): ISO PMID:20713027
- PTGS2 (prostaglandin-endoperoxide synthase 2): EXP from CTD PMID:28642177
- BDNF (brain derived neurotrophic factor): ISO PMID:10925157
- PDE10A (phosphodiesterase 10A): ISO PMID:29215295
- ITGB1 (integrin subunit beta 1): EXP from CTD PMID:25668593
- OCLN (occludin): EXP from CTD PMID:25668593
- SOX2 (SRY-box transcription factor 2): treatment, ISO PMID:26296359
- TP53 (tumor protein p53): treatment, ISO PMID:27553877
- FUBP1 (far upstream element binding protein 1): ISO PMID:23797733
- CD163 (CD163 molecule): ISO PMID:22583855
- NR3C1 (nuclear receptor subfamily 3 group C member 1): ISO PMID:30638118; ISO PMID:36637480
- UBE4B (ubiquitination factor E4B): EXP from CTD PMID:27822499
- PPP3R2 (protein phosphatase 3 regulatory subunit B, beta): ISO PMID:20713027
- MMP2 (matrix metallopeptidase 2): ISO PMID:27614125
- TH (tyrosine hydroxylase): ISO PMID:25525686
- GRIA1 (glutamate ionotropic receptor AMPA type subunit 1): ISO PMID:30638118
- NFE2L2 (NFE2 like bZIP transcription factor 2): ISO PMID:30855558
- CASP9 (caspase 9): disease progression, ISO PMID:12172380 | severity, ISO PMID:15307896
- CIT (citron rho-interacting serine/threonine kinase): ISO PMID:12503083
- CASP8 (caspase 8): disease progression, ISO PMID:12172380 | severity, ISO PMID:15307896
- MMP9 (matrix metallopeptidase 9): EXP from CTD PMID:25668593
- MPO (myeloperoxidase): EXP from CTD PMID:25668593
- DRD2 (dopamine receptor D2): treatment, ISO PMID:24047867
- PSEN1 (presenilin 1): ISO PMID:18240300
- TNF (tumor necrosis factor): EXP from CTD PMID:28642177
- CD8A (CD8 subunit alpha): ISO PMID:31383034
- BID (BH3 interacting domain death agonist): disease progression, ISO PMID:12172380 | severity, ISO PMID:15307896
- DRD1 (dopamine receptor D1): treatment, ISO PMID:24047867

Further genes annotated to more specific terms (7):
C3 DRD3 DRD4 IL6 PTGER2 PTGS1 PYCARD
